Organism: Homo sapiens
Source: Harmonizome dataset Pathway Commons Protein-Protein Interactions
Set type: interacting protein
Association: protein-protein associations from low-throughput or high-throughput protein-protein interaction data
Measurement: association by data aggregation

Genes (10):
- AKT1 (AKT serine/threonine kinase 1)
- AKT2 (AKT serine/threonine kinase 2)
- AKT3 (AKT serine/threonine kinase 3)
- ATF7IP (activating transcription factor 7 interacting protein)
- ETS1 (ETS proto-oncogene 1, transcription factor)
- NR3C1 (nuclear receptor subfamily 3 group C member 1)
- TTN (titin)
- UBC (ubiquitin C)
- UBE2D2 (ubiquitin conjugating enzyme E2 D2)
- UBE3A (ubiquitin protein ligase E3A)

Set: TTC3
tetratricopeptide repeat domain 3.  (NCBI Entrez Gene Database, 7267)
Link: http://www.ncbi.nlm.nih.gov/gene/7267
